# mature chylomicron

Organism: Mus musculus
Source: Gene Ontology annotations
Aspect: cellular component
Evidence codes: IBA biological aspect of ancestor; IEA electronic annotation; ISO sequence orthology

A chylomicron that contains apolipoprotein C2 (APOC2), a cofactor for lipoprotein lipase (LPL) activity, and has a mean diameter of 500 nm and density of 0.95g/ml. Mature chylomicron particles transport exogenous (dietary) lipids from the intestines to other body tissues, via the blood and lymph.

Genes annotated directly (1):
- Apob (apolipoprotein B): part of, IBA; IEA; ISO

Identifier: GO:0034359
Parent terms: is a chylomicron
